Organism: Homo sapiens
Source: Gene Ontology annotations
Aspect: biological process
Evidence codes: IEA electronic annotation

Genes annotated directly (1):
- LPIN1 (lipin 1): involved in, IEA

GO term: negative regulation of phosphatidic acid biosynthetic process
Any process that stops, prevents or reduces the frequency, rate or extent of phosphatidic acid biosynthetic process.
Identifier: GO:1905694
Synonyms: down regulation of phosphatidic acid anabolism; down regulation of phosphatidic acid biosynthesis; down regulation of phosphatidic acid biosynthetic process; down regulation of phosphatidic acid formation; down regulation of phosphatidic acid synthesis; down-regulation of phosphatidic acid anabolism
Parent terms: is a negative regulation of phospholipid biosynthetic process; is a regulation of phosphatidic acid biosynthetic process
Regulates: negatively regulates phosphatidic acid biosynthetic process
